Organism: Homo sapiens
Source: miEAA, NPInter mature

microRNAs (3):
hsa-miR-3129-5p hsa-miR-106a-3p hsa-miR-382-5p

microRNA set: RP11-328C8.4
